Organism: Rattus norvegicus
Source: Rat Genome Database disease ontology annotations
Evidence codes: ISO sequence orthology

Genes annotated directly (1):
- Kdr (kinase insert domain receptor): treatment, ISO PMID:20630084

Disease: Hand-Foot Syndrome
Chemotherapy-induced dermal side effects that are associated with the use of various CYTOSTATIC AGENTS. Symptoms range from mild ERYTHEMA and/or PARESTHESIA to severe ulcerative dermatitis with debilitating pain involving typically palmoplantar and intertriginous areas. These cutaneous manifestations are sometimes accompanied by nail anomalies.
Identifier: DOID:9005708
Synonyms: Chemotherapy Induced Acral Erythema; Chemotherapy-Induced Acral Erythemas; Chemotherapy Induced Palmoplantar Erythrodysesthesia; Chemotherapy-Induced Palmoplantar Erythrodysesthesias; Hand-Foot Syndromes
Parent terms: is a syndrome; is a Drug Eruptions
